# larynx mucous membrane

Organism: Mus musculus
Source: Alliance of Genome Resources curated wild-type expression
Aspect: anatomical structure

Genes expressed here (1):
- Lgals3 (lectin, galactose binding, soluble 3): (TS22, RNA in situ) PMID:7655085

Identifier: EMAPA:18334
Parent terms: part of larynx
